microRNA set: AGUGUUC
Species: Homo sapiens
Database: miEAA, miRBase Seed family mature

microRNAs (1):
hsa-miR-4255
